PEROXISOME BIOGENESIS DISORDER 3B
Homo sapiens, DisGeNET, curated associations

UMLS: C3550693
Class: Disease or Syndrome

Associated genes (5):
- PEX12 (peroxisomal biogenesis factor 12): score 0.60; GENOMICS_ENGLAND, UNIPROT; 4 papers
- PEX1 (peroxisomal biogenesis factor 1): score 0.30; GENOMICS_ENGLAND; 0 papers
- PEX2 (peroxisomal biogenesis factor 2): score 0.30; GENOMICS_ENGLAND; 0 papers
- PEX5 (peroxisomal biogenesis factor 5): score 0.30; GENOMICS_ENGLAND; 1 papers
- PEX26 (peroxisomal biogenesis factor 26): score 0.30; GENOMICS_ENGLAND; 0 papers
